Organism: Homo sapiens
Source: ChEA3 tissue library, lymphatic
Content: genes co-expressed with the factor in samples of this tissue

Co-expressed genes (300):
ZNF836 ESCO1 ZNF253 ZNF568 ZNF726 ZNF285 ZNF790 ZNF33A KRABD5 ZCCHC4 ZNF441 TRIM34 ATRX TCEANC2 ZNF268 ZNF257 THUMPD1 ZNF227 GIN1 ZNF678 ATF7IP ZNF737 KRR1 ZNF573 MED1
BCLAF1 ZNF615 METTL14 GPALPP1 DCAF4 ZNF616 ZNF510 ZNF233 EEF1B2P1 QRSL1 ZNF66 ZNF100 ZNF432 ZNF418 ZNF526 ZNF879 SP100 NRDE2 CENPC RP11-849F2.7 GPATCH11 ZNF566 SECISBP2L ZNF766 ZNF528
APPL1 ETAA1 PLEKHA8P1 ZNF527 ZKSCAN4 ATP2B1 TRPM7 ZNF426 KDM4C STRBP TTF1 NCOA3 ZNF549 ST7L SLC67A2 RRP15 SMARCE1 ZNF559-ZNF177 PGBD2 ZNF660 DNAJC16 TUT4 CTD-2245F17.3 CYSLTR1 CNOT7
ZNF708 ARID4B ZNF644 PPHLN1 PIBF1 FIG4 ZNF226 ZNF260 ZNF184 CMTR2 ZNF649 ICA1L ZNF33B RAD51B EPC2 ZNF542P BANK1 ZNF221 TRANK1 PHIP ANKRD12 CYP20A1 PPIL6 ORC4 BAG4
ZNF136 ZSCAN12 ZNF621 CCDC90B ZNF234 AFF3 ZNF493 ARID4A HDAC9 ZNF501 CHD9 ZNF626 PRORP TMEM182 ZNF350 MAP3K1 HARBI1 ZNF443 MORC3 SINHCAF ICE2 TBC1D32 ZNF776 DMXL1 BOD1L1
KMT5B ZZZ3 GVINP1 UTP23 ZNF619 ZMYM5 ASCC1 ZNF749 ZNF852 GNPDA2 SCAF11 STEEP1 TTC34 MSH3 XIAP POLR2B ZNF271P ZNF677 GMEB1 AC109486.1 ZNF826P ZNF599 CDC40 FAM3C2P ZNF671
CEP135 RFX3 SRFBP1 ZNF791 ERGIC2 ZSCAN29 NSUN4 PMS2P9 ZNF121 PPIL4 TNFRSF10A PARP11 ZNF480 ZNHIT6 CTD-2132N18.3 UBIAD1 NEMF SP4 CTB-133G6.1 DDX6 CSNK1G3 KBTBD6 POLR1F CNTRL RAB3IP
CCR6 PRPF38A CCDC141 ABI1 CATSPER2P1 CTC-281F24.3 TPM3P9 HDHD2 ZNF382 STAG1 ZNF674 UPRT SP110 AGGF1 GVQW1 NUDT13 PPIP5K2 ARL17B GPATCH2 GPR18 PPM1K TMEM67 ZNF141 CHD2 TAMM41
RAB11FIP1 RNF41 ZNF606 THAP5 CRLF3 TBC1D8B ZNF585A ABHD18 TMED8 ZNF287 ORAI2 CTD-2192J16.20 ZNF827 MIS18BP1 LRRC37A4P TRIM22 RPL7P16 OTUD6B SMIM11 TRMT10B VEZT AC141586.5 ZNF582 ZNF597 RHBDD1
MED9 THOC2 CFAP418 RNGTT ZKSCAN3 DCLRE1C SNRNP48 GS1-124K5.2 KDM5A ZNF793 BPTF SBNO1 ZDHHC21 ARL14EP C11orf65 SP140 ZNF329 ZNF782 SETD4 ISY1 GUSBP3 ZFP14 ZNF407 SHOC2 DNAJC10
LNPEP ZNF396 MTND1P10 RIC3 SLC22A20P C9orf85 ZNF772 ZNF85 SPG11 DNAAF10 SDHAP3 CWC27 ATF1 RCSD1 ASB7 GPR83 VPS33A STX7 ZNF507 FRS2 STAG3L2 ACTR8 R3HCC1L CHMP7 CHD7
GAPDHP42 LYRM7 RLIM RP11-318A15.7 BRAP VPS41 FNDC9 LDHAL6CP TTC27 HTN3 CTD-2561J22.2 ZCCHC8 KIAA1586 XKR9 FAM133B ZNF236 CDCA7L ZNF559 ATG4C BLOC1S6 ZNF256 GNL3L ATG12 RBM41 RAD1

Transcription factor: ZNF880 (zinc finger protein 880)
